nuclear envelope reassembly
Homo sapiens, Harmonizome dataset GO Biological Process Annotations

The reformation of the nuclear envelope following its breakdown in the context of a normal process. (Gene Ontology, GO_0031468)

Link: http://amigo.geneontology.org/amigo/term/GO:0031468
Set type: biological process
Association: gene-biological process associations from curated gene annotations
Measurement: association by literature curation

Genes (13):
- ANKLE2 (ankyrin repeat and LEM domain containing 2)
- BANF1 (barrier to autointegration nuclear assembly factor 1)
- EMD (emerin)
- LMNA (lamin A/C)
- NSFL1C (NSFL1 cofactor)
- PPP2CA (protein phosphatase 2 catalytic subunit alpha)
- PPP2R1A (protein phosphatase 2 scaffold subunit Aalpha)
- PPP2R2A (protein phosphatase 2 regulatory subunit Balpha)
- REEP3 (receptor accessory protein 3)
- REEP4 (receptor accessory protein 4)
- UBXN2A (UBX domain protein 2A)
- UBXN2B (UBX domain protein 2B)
- VRK1 (VRK serine/threonine kinase 1)
